# NB69

Organism: Homo sapiens
Source: Harmonizome dataset COSMIC Cell Line Gene CNV Profiles
Set type: cell line
Association: gene-cell line associations by copy number variation of gene across cell lines
Measurement: copy number variation by microarray

A immortal somatic nervous system-derived cell line cell that has the characteristics: N-myc gene unamplified tumor. Cell growth is slow. (Cell Line Ontology, CLO_0050263)

High copy number (2):
- KANSL1 (KAT8 regulatory NSL complex subunit 1)
- KANSL1-AS1 (KANSL1 antisense RNA 1)
